sequence-specific DNA binding
Mus musculus, miEAA, miRPathDB GO Molecular function mature

microRNAs (5):
- mmu-miR-135b-5p
- mmu-miR-369-5p
- mmu-miR-713
- mmu-miR-2861
- mmu-miR-135a-5p
